PD007595
Homo sapiens, Probes & Drugs

Targets (8):
- TSHR (thyroid stimulating hormone receptor): biochemical pActivity 5.3
- CA9 (carbonic anhydrase 9): biochemical pActivity 4.17
- CA2 (carbonic anhydrase 2): biochemical pActivity 5.31
- CA1 (carbonic anhydrase 1): biochemical pActivity 5.28
- ALDH1A1 (aldehyde dehydrogenase 1 family member A1): biochemical pActivity 4.6
- CA14 (carbonic anhydrase 14): biochemical pActivity 4.16
- CA12 (carbonic anhydrase 12): biochemical pActivity 5.12
- CA7 (carbonic anhydrase 7): biochemical pActivity 4.14
